Organism: Homo sapiens
Source: Gene Ontology annotations
Aspect: molecular function
Evidence codes: IBA biological aspect of ancestor; IDA direct assay; IEA electronic annotation; ISS sequence or structural similarity; TAS traceable author statement

Genes annotated directly (10):
- DCLRE1B (DNA cross-link repair 1B): enables, IDA PMID:16730175; IDA PMID:20655466; IDA PMID:22692201; IEA
- DCLRE1C (DNA cross-link repair 1C): enables, IDA PMID:11955432
- DXO (decapping exoribonuclease): enables, ISS
- EXO1: enables, TAS PMID:10364235; TAS; ISS PMID:9685493
- EXOG (exo/endonuclease G): enables, IDA PMID:18187503; IBA
- FAN1 (FANCD2 and FANCI associated nuclease 1): enables, IDA PMID:20603015; IDA PMID:20603016; IDA PMID:20603073; IDA PMID:24981866; 3 more
- FEN1 (flap structure-specific endonuclease 1): enables, IDA PMID:7961795; IBA; IEA
- TRIR (telomerase RNA component interacting RNase): enables, IDA PMID:28322335; IEA; IBA
- XRN1 (5'-3' exoribonuclease 1): enables, IEA
- XRN2 (5'-3' exoribonuclease 2): enables, IDA PMID:15565158

Further genes annotated to more specific terms (7):
CPSF3 DCLRE1A DCP2 EXO5 MGME1 PLD3 PLD4

GO term: 5'-3' exonuclease activity
Catalysis of the hydrolysis of ester linkages within nucleic acids by removing nucleotide residues from the 5' end.
Identifier: GO:0008409
Parent terms: is a exonuclease activity
Child terms with annotated genes: 5'-3' RNA exonuclease activity (6); 5'-3' DNA exonuclease activity (8)
